cerebral cortex
Mus musculus, Enrichr library Mouse Gene Atlas

Set type: genes expressed above or below average in a tissue or tissue sample
Resource: http://biogps.org/downloads/

Genes (349):
2900009J20Rik, 2900092D14Rik, 4933439C10Rik, 5330421F21Rik, 5330428N10Rik, Grp, 5730408A14Rik, 6430598H11Rik, 6820402I19Rik, 9130024F11Rik, 9330121K16Rik, 9330154F10Rik, 9330199C07Rik, A230058F20Rik, A230070E04Rik, A830039N20Rik, Aak1, Acap3, Adcy2, Adgra1, Adgrl1, Adora1, AI414108, AI854517, Ankrd33b,
Apba2, Apbb1, Arf3, Arhgap32, Arhgap39, Arhgef7, Arhgef9, Ark2n, Arnt2, Arpp19, Arpp21, Atcay, Atp2b2, Atp6v1g2, Atxn7l3, AU020094, AW495222, B230208B08Rik, B230216N24Rik, Baalc, Bbln, BC018242, BC024659, BC030499, Bmerb1,
Brinp2, Brsk2, Bsn, Btbd10, Btbd8, C030018P15Rik, C030023E24Rik, C77614, C81608, Cacnb4, Cacng2, Cacng3, Cadm2, Calm1, Camk2n1, Camkk1, Camkk2, Camta2, Cbln2, Cckbr, Cdadc1, Cdh10, Chl1, Chn1, Chrm1,
Chrm3, Ciapin1, Clstn1, Cnksr2, Cntn3, Cntn4, Col19a1, Cplx2, Crh, Cry2, Csmd1, Cspg5, Ctnnd2, Cux2, Cx3cl1, Cyfip2, D11BWG0517E, D430041D05Rik, Daam1, Dab1, Dact3, DBC1, Dclk1, Cit, Dlg2,
Dlgap1, Dlgap2, Dlk2, Dnajb5, Dnm1, Dock3, Dpp10, Dscam, Dusp14, Egfem1, Egr1, Egr3, Enc1, Ensa, Entrep2, Epha10, Ephx4, Exd2, Fam168a, Fam171a2, Fam81a, Fbxo33, Fbxw7, Fezf2, Fhip1b,
Flrt1, Foxg1, Gabra1, Gabra3, Gabrb2, Gabrg2, Galnt9, Gdap1, Glrb, Gm10419, Gm10501, Gm10700, Gm21953, Gm2824, Gm3764, Gm7969, Golga7b, Gpr150, Gpr3, Gria3, Grid1, Grik3, Grin1, Grin2b, Gsk3a,
Gucy1a2, Hdac4, Hecw1, Hivep1, Hivep2, Homer1, Hrh1, Hs3st2, Hycc2, Inka2, Ipcef1, Iqsec2, Kalrn, Kcnb1, Kcnc2, Kcnf1, Kcnh1, Kcnh5, Kcnh7, Kcnip3, Kcnj3, Kcnj9, Kcnk4, Kcnq2, Kcnt2,
Kcnv1, Kctd16, Khdrbs3, Kidins220, Kif1a, Kif5a, Kif5c, Kifc2, Lamp5, Lemd1, Lhx2, Lingo1, LOC100503762, LOC100504350, Lrfn5, Lrrc4, Lrrc4c, Lrrc7, Lrrtm2, Lrrtm4, Magi2, Map9, Mapk10, Mapk8, Mark1,
Mast3, Med14, Mef2c, Mmp17, Mpped1, Mras, Mrpl51, Myo5a, Nav3, Ncald, Nell2, Nlk, Arc, Nos1ap, Npas4, Nptx2, Nrcam, Nrg3, Nrsn1, Nrxn1, Nrxn2, Nsd2, Nsmf, Ntm, Ntn5,
Ntrk2, ODZ2, Olfm1, Olfm2, Opcml, Osbpl1a, Pak5, Pak6, Parp6, Pcdh7, Pcdh9, Pclo, Pcnx1, Pcnx2, Pdp1, Pgm2l1, Pip5k1c, Pak1, Plekhg5, Plpbp, Pou3f3, Pou6f1, Ppm1a, Ppme1, Ppp2r2c,
Prickle1, Prkar1b, Prrt3, Psd3, Ptk2, Ptprd, Ptprs, Purb, R3hdm1, R3hdm2, Rab11fip4, Rab6a, Rab6b, Rapgef4, Rasal2, Rasgef1a, Rasgrp1, Reps2, Rgs7, Rims1, Rims3, Rims4, Robo3, Rtn4r, Rtn4rl2,
Cabp1, Schip1, Scn2a, Scn8a, Sema7a, Septin3, Septin7, Septin8, Serpini1, Sgsm1, Sgtb, Shc3, Slc1a2, Slc24a2, Slc39a10, Slc4a10, Slc6a17, Slc8a1, Slc8a2, Slitrk1, Snhg11, Snph, Spire1, Spred2, Sptbn2,
Srcin1, Srpk2, Sstr2, Sstr4, Stmn4, Strbp, Strn4, Stx1a, Sv2b, Syn1, Syne1, Syngr1, Synj2, Synpo, Syp, Syt1, Syt16, Syt7, Tanc2, Tbc1d24, Tbc1d30, Tbr1, Tcf4, Tmem121b, Tmem151a,
Tmem178b, Tmem191, Tmem198, Tmem44, Tmod3, Tom1l2, Tppp, Trim37, Trim9, Ttc7b, Ttc9b, Tub, Tyro3, Usp31, Vamp2, Vip, Vps13a, Vsnl1, Vxn, Wdr47, Wnk2, Zfp365, Zmat4, Znrf1
